Phenotype: absent mental foramen
Species: Mus musculus
Database: Mouse Genome Informatics, Mammalian Phenotype annotations of single-gene genotypes
Description: absence of the small opening located on the anterior surface of the mandible; normally, the mental nerve, a terminal branch of inferior alveolar nerve, and the mental artery leave the mandibular canal through it
Identifier: MP:0030237
Synonyms: absent mental foramina
Parent terms: is a abnormal mental foramen morphology

Genes whose perturbation gives this phenotype (1):
- Fign (fidgetin): Fign<fi>/Fign<fi>
